# cellular response to camp

Organism: Homo sapiens
Source: Harmonizome dataset GO Biological Process Annotations 2015
Set type: biological process

Any process that results in a change in state or activity of a cell (in terms of movement, secretion, enzyme production, gene expression, etc.) as a result of a cAMP (cyclic AMP, adenosine 3',5'-cyclophosphate) stimulus. (Gene Ontology, GO_0071320)

Genes (42):
- AANAT (aralkylamine N-acetyltransferase)
- ADIPOQ (adiponectin, C1Q and collagen domain containing)
- AKAP6 (A-kinase anchoring protein 6)
- AKAP9 (A-kinase anchoring protein 9)
- APEX1 (apurinic/apyrimidinic endodeoxyribonuclease 1)
- AQP1 (aquaporin 1 (Colton blood group))
- AQP8 (aquaporin 8)
- AQP9 (aquaporin 9)
- ASS1 (argininosuccinate synthase 1)
- CFTR (CF transmembrane conductance regulator)
- CPS1 (carbamoyl-phosphate synthase 1)
- CRHBP (corticotropin releasing hormone binding protein)
- CYP11A1 (cytochrome P450 family 11 subfamily A member 1)
- DMTN (dematin actin binding protein)
- EGR1 (early growth response 1)
- EGR2 (early growth response 2)
- EGR3 (early growth response 3)
- EGR4 (early growth response 4)
- GPD1 (glycerol-3-phosphate dehydrogenase 1)
- HCN1 (hyperpolarization activated cyclic nucleotide gated potassium channel 1)
- HCN2 (hyperpolarization activated cyclic nucleotide gated potassium and sodium channel 2)
- HCN3 (hyperpolarization activated cyclic nucleotide gated potassium channel 3)
- HCN4 (hyperpolarization activated cyclic nucleotide gated potassium channel 4)
- IGFBP5 (insulin like growth factor binding protein 5)
- INPP5K (inositol polyphosphate-5-phosphatase K)
- ITPR2 (inositol 1,4,5-trisphosphate receptor type 2)
- KCNE1 (potassium voltage-gated channel subfamily E regulatory subunit 1)
- KCNQ1 (potassium voltage-gated channel subfamily Q member 1)
- NOX4 (NADPH oxidase 4)
- RAP1A (RAP1A, member of RAS oncogene family)
- RAP1B (RAP1B, member of RAS oncogene family)
- RAPGEF1 (Rap guanine nucleotide exchange factor 1)
- RAPGEF2 (Rap guanine nucleotide exchange factor 2)
- RAPGEF3 (Rap guanine nucleotide exchange factor 3)
- SLC26A3 (solute carrier family 26 member 3)
- SLC26A6 (solute carrier family 26 member 6)
- SLC5A5 (solute carrier family 5 member 5)
- SLC8A3 (solute carrier family 8 member A3)
- STAR (steroidogenic acute regulatory protein)
- STC1 (stanniocalcin 1)
- WNT10B (Wnt family member 10B)
- WT1 (WT1 transcription factor)

Link: http://amigo.geneontology.org/amigo/term/GO:0071320
